hsa-miR-3691-3p
Homo sapiens, Harmonizome dataset TargetScan Predicted Conserved microRNA Targets

Link: http://www.targetscan.org/cgi-bin/targetscan/vert_70/targetscan.cgi?mirg=hsa-miR-3691-3p
Set type: microRNA
Association: target gene-microRNA associations predicted using conserved miRNA seed sequences
Measurement: association by computational motif search

Genes (227):
GPN1, EIF4A1, DCLK1, JKAMP, CDR1, UNC13A, SMPD1, CASC3, AFF3, RBM24, KIAA0319L, TMEM164, G3BP2, CEP97, PBRM1, GABRB2, VASP, TNKS, ATXN2, TRIM10, PDGFRA, PEX13, ELF2, NHEJ1, MAN1C1,
BLOC1S3, CDK17, ADGRL2, MXRA5, SMARCC2, IMP4, POLR2J3, ATXN7L1, PA2G4, IGDCC3, ZBTB20, SPEN, FLNC, MRPL30, STX12, RNF150, NKAIN1, SESN1, ESR1, ATG101, SHB, KLHDC7B, YIPF3, WNT9B, MAGI3,
GATA4, CELF6, GSK3B, SNRPB2, TSPAN9, FZD2, FAM47E, HIPK3, STK32B, NDUFA8, BPNT1, SAR1A, ABHD12B, EEA1, SRCIN1, ADAMTS6, CWC15, GDF6, CC2D1B, CD160, APPL2, PRDM1, RAD23B, EOMES, HMGB1,
NR3C1, CALM1, LENG8, PRDM12, VSTM4, FBXW11, CUL4B, TANC2, FOXO1, SASH1, FRMPD4, SH3RF3, RSAD2, TNK1, PDYN, ZFHX2, PRRT3, CHP1, SMAD5, PTCD3, ZC3H14, CACUL1, NRAS, POC1A, MTCP1,
SNX9, AXIN1, HSF5, TOPBP1, GPBP1L1, COL7A1, SYNCRIP, PRR9, MAT2A, RPGRIP1L, RIMS1, NRP2, RIMS4, CLTC, ZNF521, ELF4, GNAI3, SPRED1, TRAFD1, SLC38A2, ASB11, EEIG2, HDAC2, GOLT1A, C1orf52,
ST8SIA1, RDH10, SETD7, COPZ1, RASSF10, RPS6KA3, MCTS1, ENPP1, HCN1, ZFP91, TGFB3, NEDD4L, PAN3, FOXK2, MYO16, NLGN3, MAP4K4, EFEMP1, EIF5, EIF1, RBMS1, GSPT1, RBM17, BCL11B, PCDH7,
LRRC8D, KHNYN, STK4, RHBDD1, GADD45G, MARCHF9, HNRNPU, KLF13, SOX13, LAMTOR1, FBXO41, RASSF8, RAB11FIP3, FREM2, GABARAPL1, SNTB2, PLEKHM1, SLC25A44, MYRF, MMP14, NANOS1, TARDBP, MAP1A, CBLL1, DNAJB2,
TNFSF14, IL17RD, LNPK, C2orf68, SCN2B, TRHDE, GTPBP10, ARSJ, EMB, ZCCHC24, DCAF8, PCYT1B, CCDC174, GNAT1, DNAJC27, POU2F1, CBL, SLC26A9, ACBD4, SGPL1, SCAMP1, RIF1, EFR3A, HCN4, AAK1,
TNRC6B, ANTXR2, ENY2, FAXC, MAP3K2, CAMK2A, TMEM26, EHF, SH3TC2, NTN1, APPBP2, TFAP2B, ITGB3, SLF2, CPLX2, C17orf75, ONECUT2, RORA, PKP1, SELENOI, SSPN, MBNL3, E2F3, KCNJ10, CALN1,
HS6ST3, LHFPL4
